# Autosomal dominant spastic ataxia type 1 ORPHA:251282

Organism: Homo sapiens
Source: Enrichr library Orphanet Augmented 2021
Set type: genes associated with a disease
Resource: http://www.orphadata.org/

Genes (101):
- ABTB1 (ankyrin repeat and BTB domain containing 1)
- ACAP1 (ArfGAP with coiled-coil, ankyrin repeat and PH domains 1)
- AGAP2 (ArfGAP with GTPase domain, ankyrin repeat and PH domain 2)
- AHSA2P (activator of HSP90 ATPase homolog 2, pseudogene)
- AKNA (AT-hook transcription factor)
- ANKRD13D (ankyrin repeat domain 13D)
- AP000347
- APBB3 (amyloid beta precursor protein binding family B member 3)
- ARHGAP9 (Rho GTPase activating protein 9)
- ARHGEF1 (Rho guanine nucleotide exchange factor 1)
- ARMH1 (armadillo like helical domain containing 1)
- ARRB2 (arrestin beta 2)
- ARRDC5 (arrestin domain containing 5)
- ATG16L2 (autophagy related 16 like 2)
- CARMIL2 (capping protein regulator and myosin 1 linker 2)
- CARNS1 (carnosine synthase 1)
- CBX7 (chromobox 7)
- CCDC88B (coiled-coil and HOOK domain protein 88B)
- CD27 (CD27 molecule)
- CD37 (CD37 molecule)
- CD53 (CD53 molecule)
- CHKB (choline kinase beta)
- CLEC2D (C-type lectin domain family 2 member D)
- CORO1A (coronin 1A)
- CTC1 (CST telomere replication complex component 1)
- CXorf65 (chromosome X open reading frame 65)
- CYTH1 (cytohesin 1)
- DENND4B (DENN domain containing 4B)
- DNAH1 (dynein axonemal heavy chain 1)
- DNHD1 (dynein heavy chain domain 1)
- ERMN (ermin)
- EZH1 (enhancer of zeste 1 polycomb repressive complex 2 subunit)
- FAM238A (family with sequence similarity 238 member A)
- FCHO1 (FCH and mu domain containing endocytic adaptor 1)
- FMNL1 (formin like 1)
- FNBP1 (formin binding protein 1)
- GPR174 (G protein-coupled receptor 174)
- HCG27 (HLA complex group 27)
- IL16 (interleukin 16)
- IL21R (interleukin 21 receptor)
- IPCEF1 (interaction protein for cytohesin exchange factors 1)
- ITGAL (integrin subunit alpha L)
- JAK3 (Janus kinase 3)
- KCNAB2 (potassium voltage-gated channel subfamily A regulatory beta subunit 2)
- KIF21B (kinesin family member 21B)
- LENG8 (leukocyte receptor cluster member 8)
- LINGO3 (leucine rich repeat and Ig domain containing 3)
- MAP4K1 (mitogen-activated protein kinase kinase kinase kinase 1)
- MAP4K2 (mitogen-activated protein kinase kinase kinase kinase 2)
- MAST3 (microtubule associated serine/threonine kinase 3)
- MYO1G (myosin IG)
- NCR3 (natural cytotoxicity triggering receptor 3)
- NLRC3 (NLR family CARD domain containing 3)
- NXF1 (nuclear RNA export factor 1)
- P2RY8 (P2Y receptor family member 8)
- PARVG (parvin gamma)
- PDE1B (phosphodiesterase 1B)
- PGS1 (phosphatidylglycerophosphate synthase 1)
- PILRB (paired immunoglobin like type 2 receptor beta)
- PLA2G6 (phospholipase A2 group VI)
- PPP1R3E (protein phosphatase 1 regulatory subunit 3E)
- PRKCB (protein kinase C beta)
- PSTPIP1 (proline-serine-threonine phosphatase interacting protein 1)
- PTK2B (protein tyrosine kinase 2 beta)
- PVRIG (PVR related immunoglobulin domain containing)
- RASAL3 (RAS protein activator like 3)
- RASGRP2 (RAS guanyl releasing protein 2)
- RGL4 (ral guanine nucleotide dissociation stimulator like 4)
- RNPC3 (RNA binding region (RNP1, RRM) containing 3)
- RSRP1 (arginine and serine rich protein 1)
- SAP25 (Sin3A associated protein 25)
- SASH3 (SAM and SH3 domain containing 3)
- SEC31B (SEC31 homolog B, COPII component)
- SELPLG (selectin P ligand)
- SEMA4D (semaphorin 4D)
- SEPTIN1 (septin 1)
- SFI1 (SFI1 centrin binding protein)
- SMAP2 (small ArfGAP2)
- SPOCK2 (SPARC (osteonectin), cwcv and kazal like domains proteoglycan 2)
- SRSF5 (serine and arginine rich splicing factor 5)
- SSTR3 (somatostatin receptor 3)
- STAG3 (STAG3 cohesin complex component)
- TAGAP (T cell activation RhoGTPase activating protein)
- TBC1D10C (TBC1 domain family member 10C)
- TESPA1 (thymocyte expressed, positive selection associated 1)
- TLR9 (toll like receptor 9)
- TMC8 (transmembrane channel like 8)
- TRAF1 (TNF receptor associated factor 1)
- TRAF3IP3 (TRAF3 interacting protein 3)
- TRIM52 (tripartite motif containing 52)
- TTC24 (tetratricopeptide repeat domain 24)
- TTLL3 (tubulin tyrosine ligase like 3)
- TUBGCP6 (tubulin gamma complex component 6)
- UBAP1L (ubiquitin associated protein 1 like)
- VAMP1 (vesicle associated membrane protein 1)
- VAMP2 (vesicle associated membrane protein 2)
- WAS (WASP actin nucleation promoting factor)
- ZAP70 (zeta chain of T cell receptor associated protein kinase 70)
- ZNF276 (zinc finger protein 276)
- ZNF767P (zinc finger family member 767, pseudogene)
- ZNF831 (zinc finger protein 831)
